Organism: Homo sapiens
Source: Enrichr library IDG Drug Targets 2022
Set type: protein targets of a drug or compound
Resource: https://drugcentral.org/

Genes (30):
- ADRA1A (adrenoceptor alpha 1A)
- ADRA1B (adrenoceptor alpha 1B)
- ADRA1D (adrenoceptor alpha 1D)
- ADRA2B (adrenoceptor alpha 2B)
- ADRB1 (adrenoceptor beta 1)
- ADRB2 (adrenoceptor beta 2)
- ALOX15 (arachidonate 15-lipoxygenase)
- CA1 (carbonic anhydrase 1)
- CA12 (carbonic anhydrase 12)
- CA13 (carbonic anhydrase 13)
- CA14 (carbonic anhydrase 14)
- CA2 (carbonic anhydrase 2)
- CA3 (carbonic anhydrase 3)
- CA4 (carbonic anhydrase 4)
- CA5A (carbonic anhydrase 5A)
- CA5B (carbonic anhydrase 5B)
- CA6 (carbonic anhydrase 6)
- CA7 (carbonic anhydrase 7)
- CA9 (carbonic anhydrase 9)
- COMT (catechol-O-methyltransferase)
- DRD3 (dopamine receptor D3)
- EGFR (epidermal growth factor receptor)
- FYN (FYN proto-oncogene, Src family tyrosine kinase)
- LCK (LCK proto-oncogene, Src family tyrosine kinase)
- PGRMC1 (progesterone receptor membrane component 1)
- SIGMAR1 (sigma receptor chaperone 1)
- SLC22A1 (solute carrier family 22 member 1)
- SLC6A2 (solute carrier family 6 member 2)
- SLC6A3 (solute carrier family 6 member 3)
- SLC6A4 (solute carrier family 6 member 4)

Gene list: Dobutamine
